Organism: Homo sapiens
Source: Gene Ontology annotations
Aspect: molecular function
Evidence codes: EXP inferred from experiment; IBA biological aspect of ancestor; IDA direct assay; IEA electronic annotation; IMP mutant phenotype; ISS sequence or structural similarity

Genes annotated directly (12):
- CDK1 (cyclin dependent kinase 1): enables, IDA PMID:12721286; IEA; ISS
- BRD4 (bromodomain containing 4): enables, IMP PMID:22509028
- DYRK1A (dual specificity tyrosine phosphorylation regulated kinase 1A): enables, IDA (has input POLR2A; positively regulates positive regulation of transcription by RNA polymerase II) PMID:25620562; IDA (has input POLR2A; part of positive regulation of transcription by RNA polymerase II) PMID:29849146; IEA
- MAPK1 (mitogen-activated protein kinase 1): enables, ISS; IEA
- CDK11B (cyclin dependent kinase 11B): enables, EXP PMID:32367068; EXP PMID:36104565; EXP PMID:38019613; EXP PMID:40858114; 1 more
- CCNK (cyclin K): enables, IDA PMID:9632813
- CDK8 (cyclin dependent kinase 8): enables, IEA
- CDK12 (cyclin dependent kinase 12): enables, IMP PMID:20952539; IDA PMID:22988298; IEA; IBA
- CDK7 (cyclin dependent kinase 7): enables, IDA PMID:12721286; EXP PMID:26257281; EXP PMID:28768201; IDA PMID:9852112; 2 more
- CDK11A (cyclin dependent kinase 11A): enables, EXP PMID:32367068; EXP PMID:36104565; EXP PMID:38019613; EXP PMID:40858114; 1 more
- CDK9 (cyclin dependent kinase 9): enables, IDA PMID:12721286; EXP PMID:21127351; IDA PMID:28426094; IDA (part of positive regulation of transcription elongation by RNA polymerase II; occurs in nucleus; has input POLR2A; directly positively regulates DNA-directed RNA polymerase activity) PMID:29849146; 3 more
- CDK13 (cyclin dependent kinase 13): enables, IDA PMID:20952539; IEA; IBA

Complexes and other annotated entities (5):
- Cyclin K-CDK12 complex: enables, IDA PMID:22988298
- Cyclin K-CDK13 complex: enables, IDA PMID:26748711
- Positive transcription elongation factor B, CDK9-cyclinT1 complex: enables, IDA PMID:9499409
- Positive transcription elongation factor B, CDK9-cyclinT2a complex: enables, IDA PMID:9499409
- Positive transcription elongation factor B, CDK9-cyclinT2b complex: enables, IDA PMID:9499409

GO term: RNA polymerase II CTD heptapeptide repeat kinase activity
Catalysis of the reaction: ATP + RNA polymerase II large subunit CTD heptapeptide repeat (consensus YSPTSPS) = ADP + H+ + phosphorylated RNA polymerase II.
Identifier: GO:0008353
Synonyms: RNA polymerase II carboxy-terminal domain kinase activity
Parent terms: is a protein serine/threonine kinase activity; is a RNA polymerase II CTD heptapeptide repeat modifying activity
Child terms with annotated genes: RNA polymerase II CTD heptapeptide repeat S2 kinase activity (2); RNA polymerase II CTD heptapeptide repeat S5 kinase activity (3)
